Artery UBERON0001637
Homo sapiens, Enrichr library Azimuth Cell Types 2021

Set type: marker genes of a cell type
Resource: https://azimuth.hubmapconsortium.org/

Genes (10):
- ARGLU1 (arginine and glutamate rich 1)
- BMX (BMX non-receptor tyrosine kinase)
- DKK2 (dickkopf Wnt signaling pathway inhibitor 2)
- EFNB2 (ephrin B2)
- EPAS1 (endothelial PAS domain protein 1)
- FBLN5 (fibulin 5)
- GJA5 (gap junction protein alpha 5)
- HEY1 (hes related family bHLH transcription factor with YRPW motif 1)
- PTPRB (protein tyrosine phosphatase receptor type B)
- SEMA3G (semaphorin 3G)
